Organism: Homo sapiens
Source: MSigDB 2026.2.Hs, Human Phenotype Ontology

Members (124):
RLIM, GJA8, IFT122, BPTF, WLS, FLNB, TBX5, DNM1L, RNU5B-1, SUMF1, SMO, PIGB, SETD5, SLC6A1, RBM8A, SIAH1, PSMD12, PPP2R3C, MSX2, ROR2, RMP64, ADNP, ALX4, OFD1, H3-3A,
KCNH1, GATA4, AMMECR1, GATAD2B, EXOSC2, ZNF668, FGF9, KNSTRN, PYCR2, SALL1, WDR19, TRPM3, SMARCA2, HYAL2, PRKD1, IFIH1, EZH2, KCTD1, OTUD6B, MIR140, FGFR3, GDF6, PIK3CD, B3GALT6, HS2ST1,
DVL3, EP300, PACS1, TWIST1, CREBBP, GJA5, EXTL3, BICRA, MAN2C1, SNIP1, SUZ12, KIF22, FGFR2, HNRNPR, FLNA, COL10A1, MAP3K7, HOXD13, NXN, RNU4ATAC, USP9X, SLC6A11, H3-3B, SRCAP, SMOC1,
PCDHGC4, FBN1, EED, SLC13A1, GDF5, GPC3, XYLT1, INPPL1, LMBR1, MED12, DHX30, POGZ, G6PC3, RAB23, RTL1, WNT5A, SATB2, FGFR1, GLI3, NOG, COL2A1, PTEN, PUF60, ACAN, B3GAT3,
BMPR1A, ADAMTS10, FBXO11, ZNF141, DVL1, CBFB, MEG3, CHST3, IFT56, GNAS, GPC4, PAN2, MEGF8, MEIS2, BGN, PRKG2, HPGD, BMP2, CDKL5, DACT1, NSD1, DLK1, BORCS8, RERE

Gene set: HP_BROAD_PHALANGES_OF_THE_HAND
Broad phalanges of the hand. Increased width of the phalanges of the hand. [https://orcid.org/0000-0002-0736-9199]
Exact source: HP:0009768
